DNA strand elongation involved in mitotic DNA replication
Mus musculus, Gene Ontology annotations

Any DNA strand elongation involved in mitotic cell cycle DNA replication.

Identifier: GO:1902983
Synonyms: DNA strand elongation involved in mitotic cell cycle DNA replication
Parent terms: is a DNA strand elongation involved in nuclear cell cycle DNA replication; is a mitotic cell cycle process; part of mitotic DNA replication
Aspect: biological process
Evidence codes: IBA biological aspect of ancestor

Genes annotated directly (1):
- Gins1 (GINS complex subunit 1): involved in, IBA
